# succinate transmembrane transporter activity

Organism: Saccharomyces cerevisiae S288C
Source: Gene Ontology annotations
Aspect: molecular function
Evidence codes: IBA biological aspect of ancestor

Enables the transfer of succinate, the dianion of ethane dicarboxylic acid, from one side of a membrane to the other.

Genes annotated directly (1):
- DIC1 (Dic1p): enables, IBA

Further genes annotated to more specific terms (1):
SFC1

Identifier: GO:0015141
Parent terms: is a C4-dicarboxylate transmembrane transporter activity
Child terms with annotated genes: succinate:fumarate antiporter activity (1)
